Disease: Brain Hypoxia-Ischemia
Species: Homo sapiens
Database: Rat Genome Database disease ontology annotations
Description: A disorder characterized by a reduction of oxygen in the blood combined with reduced blood flow (ISCHEMIA) to the brain from a localized obstruction of a cerebral artery or from systemic hypoperfusion. Prolonged hypoxia-ischemia is associated with ISCHEMIC ATTACK, TRANSIENT; BRAIN INFARCTION; BRAIN EDEMA; COMA; and other conditions.
Identifier: DOID:9003676
Synonyms: Anoxic Ischemic Encephalopathy; Brain Anoxia Ischemia; Cerebral Anoxia Ischemia; Cerebral Hypoxia Ischemia; Cerebral Ischemia-Anoxias; Hypoxic Ischemic Encephalopathy
Parent terms: is a brain ischemia; is a Brain Hypoxia
Child terms with annotated genes: pyridoxamine 5'-phosphate oxidase deficiency (1)
Evidence codes: EXP inferred from experiment; IAGP association of genotype and phenotype; IDA direct assay; IEP expression pattern; IMP mutant phenotype; ISO sequence orthology

Genes annotated directly (105):
- ACVR2B (activin A receptor type 2B): severity, IEP PMID:27957679
- ADA (adenosine deaminase): ISO PMID:25720338
- ADK (adenosine kinase): ISO PMID:25720338
- ADNP (activity dependent neuroprotector homeobox): ISO PMID:16938277
- ADORA1 (adenosine A1 receptor): ISO PMID:25720338
- AGTR2 (angiotensin II receptor type 2): ISO PMID:22569153
- AIF1 (allograft inflammatory factor 1): ISO PMID:19447505
- AIFM1 (apoptosis inducing factor mitochondria associated 1): ISO PMID:12871572; ISO PMID:28108258
- BAX (BCL2 associated X, apoptosis regulator): treatment, ISO PMID:21189961; ISO PMID:24089674; ISO PMID:29635023
- BCAN (brevican): ISO PMID:15817274
- BCL2 (BCL2 apoptosis regulator): treatment, ISO PMID:21189961; ISO PMID:24089674; ISO PMID:29635023
- BCL2L1 (BCL2 like 1): ISO PMID:24195677
- BECN1 (beclin 1): ISO PMID:22449108; ISO PMID:25919564
- BMAL1 (basic helix-loop-helix ARNT like 1): ISO PMID:23336172
- BMP4 (bone morphogenetic protein 4): ISO PMID:23236544
- CASP1 (caspase 1): ISO PMID:23046993
- CASP12 (caspase 12 (gene/pseudogene)): ISO PMID:18603371
- CASP3 (caspase 3): ISO PMID:18603371; ISO PMID:23046993 | treatment, ISO PMID:21189961; ISO PMID:24089674; ISO PMID:27216999; 1 more
- CASP8 (caspase 8): ISO PMID:23046993 | treatment, ISO PMID:29635023
- CASP9 (caspase 9): ISO PMID:23046993 | treatment, ISO PMID:24089674
- CAST (calpastatin): ISO PMID:10318818
- CAT (catalase): treatment, IDA PMID:21978706
- CCL2 (C-C motif chemokine ligand 2): ISO PMID:9270493
- CCR2 (C-C motif chemokine receptor 2): ISO PMID:18095591
- CCR5 (C-C motif chemokine receptor 5): ISO PMID:16516309
- CDK5R1 (cyclin dependent kinase 5 regulatory subunit 1): treatment, ISO PMID:25665755
- CLOCK (clock circadian regulator): ISO PMID:23336172
- CNP (2',3'-cyclic nucleotide 3' phosphodiesterase): ISO PMID:19747899
- CRP (C-reactive protein): IDA PMID:20220110
- CS (citrate synthase): ISO PMID:15132986 | treatment, ISO PMID:15569775
- CSF1R (colony stimulating factor 1 receptor): ISO PMID:33101590 | exacerbates, ISO PMID:32522286
- CXCR3 (C-X-C motif chemokine receptor 3): ISO PMID:17549754
- DAXX (death domain associated protein): ISO PMID:21843499
- DNMT3A (DNA methyltransferase 3 alpha): ISO PMID:23716065
- EGR1 (early growth response 1): ISO PMID:7684483
- EIF2S1 (eukaryotic translation initiation factor 2 subunit alpha): ISO PMID:8092984
- EPHA4 (EPH receptor A4): ISO PMID:21736568
- EPO (erythropoietin): ISO PMID:24034924 | treatment, IDA PMID:22156696
- ERO1A (endoplasmic reticulum oxidoreductase 1 alpha): ISO PMID:12694393
- FADD (Fas associated via death domain): treatment, ISO PMID:29635023
- FAS (Fas cell surface death receptor): ISO PMID:21843499
- FOS (Fos proto-oncogene, AP-1 transcription factor subunit): ISO PMID:25262910
- FOXO3 (forkhead box O3): ISO PMID:24229603
- FST (follistatin): ISO PMID:10415398
- GHR (growth hormone receptor): ISO PMID:19524466
- GRIN1 (glutamate ionotropic receptor NMDA type subunit 1): ISO PMID:19761817
- GRIN2A (glutamate ionotropic receptor NMDA type subunit 2A): ISO PMID:19761817
- GRIN2B (glutamate ionotropic receptor NMDA type subunit 2B): ISO PMID:19761817
- GSN (gelsolin): severity, IEP PMID:29466895
- HCN1 (hyperpolarization activated cyclic nucleotide gated potassium channel 1): ISO PMID:19892002
- HDAC3 (histone deacetylase 3): ISO PMID:23716065
- HIF1A (hypoxia inducible factor 1 subunit alpha): EXP from CTD PMID:23694759; ISO PMID:18210138; ISO PMID:31784544 | treatment, ISO PMID:19595151
- HMOX1 (heme oxygenase 1): treatment, ISO PMID:25447631
- HSP90AA1 (heat shock protein 90 alpha family class A member 1): IEP PMID:33008433
- HSPA1A (heat shock protein family A (Hsp70) member 1A): ISO PMID:22526757
- HSPA1B (heat shock protein family A (Hsp70) member 1B): ISO PMID:16397188
- IGF1 (insulin like growth factor 1): ISO PMID:19766709 | treatment, IDA PMID:11672597; ISO PMID:23694759
- IGF2 (insulin like growth factor 2): disease progression, IEP PMID:16787587
- IGFBP3 (insulin like growth factor binding protein 3): ISO PMID:10709766
- IL1B (interleukin 1 beta): ISO PMID:23110519
- IL6 (interleukin 6): severity, IAGP PMID:22117975
- INHBA (inhibin subunit beta A): ISO PMID:10415398 | severity, IEP PMID:27957679 | treatment, IMP PMID:10415398
- IRAK1 (interleukin 1 receptor associated kinase 1): EXP from CTD PMID:21925238
- IRAK4 (interleukin 1 receptor associated kinase 4): EXP from CTD PMID:21925238
- IREB2 (iron responsive element binding protein 2): ISO PMID:27602087
- KDR (kinase insert domain receptor): ISO PMID:21277350
- MAP1LC3A (microtubule associated protein 1 light chain 3 alpha): ISO PMID:25919564
- MAP2 (microtubule associated protein 2): ISO PMID:21300124
- MAP3K5 (mitogen-activated protein kinase kinase kinase 5): ISO PMID:21843499
- MAP3K7 (mitogen-activated protein kinase kinase kinase 7): ISO PMID:32734729
- MAPT (microtubule associated protein tau): treatment, ISO PMID:25665755
- MBD2 (methyl-CpG binding domain protein 2): ISO PMID:23716065
- MBP (myelin basic protein): ISO PMID:23715956
- MIR140 (microRNA 140): severity, IEP PMID:34331407
- MIR17 (microRNA 17): ISO PMID:35085690
- MIR210 (microRNA 210): disease progression, IEP PMID:29568675; ISO PMID:24089674; ISO PMID:33402183 | treatment, ISO PMID:26875527
- MIR374A (microRNA 374a): severity, IEP PMID:29568675
- MMP3 (matrix metallopeptidase 3): treatment, ISO PMID:21038694
- MPO (myeloperoxidase): ISO PMID:25720338
- NAGLU (N-acetyl-alpha-glucosaminidase): ISO PMID:25720338
- NOS2 (nitric oxide synthase 2): EXP from CTD PMID:23694759
- NRF1 (nuclear respiratory factor 1): ISO PMID:18723421
- NTRK1 (neurotrophic receptor tyrosine kinase 1): ISO PMID:19633950
- PDGFB (platelet derived growth factor subunit B): ISO PMID:10215166
- PLAT (plasminogen activator, tissue type): onset, ISO PMID:18467699
- PLAU (plasminogen activator, urokinase): ISO PMID:18467699; ISO PMID:19587273
- PPP1R1B (protein phosphatase 1 regulatory inhibitor subunit 1B): ISO PMID:23153068
- PRKDC (protein kinase, DNA-activated, catalytic subunit): treatment, ISO PMID:30485360
- PTPN5 (protein tyrosine phosphatase non-receptor type 5): ISO PMID:10537057
- PTPRZ1 (protein tyrosine phosphatase receptor type Z1): ISO PMID:16041802
- RNF146 (ring finger protein 146): ISO PMID:28108258
- ROBO1 (roundabout guidance receptor 1): exacerbates, ISO PMID:31356825
- S100B (S100 calcium binding protein B): severity, IEP PMID:14707571; IEP PMID:29568675
- SERPINE1 (serpin family E member 1): IDA PMID:19587273
- SLC9A1 (solute carrier family 9 member A1): ISO PMID:20883671
- SLIT2 (slit guidance ligand 2): treatment, ISO PMID:31356825
- SPI1 (Spi-1 proto-oncogene): ISO PMID:10713349
- SRGAP1 (SLIT-ROBO Rho GTPase activating protein 1): exacerbates, ISO PMID:31356825
- TF (transferrin): treatment, IDA PMID:22736466
- TFAM (transcription factor A, mitochondrial): ISO PMID:18723421
- TLR2 (toll like receptor 2): ISO PMID:25530127; ISO PMID:26475712; ISO PMID:28139935
- TLR4 (toll like receptor 4): ISO PMID:25530127
- TRPC6 (transient receptor potential cation channel subfamily C member 6): ISO PMID:31784544
- VEGFA (vascular endothelial growth factor A): EXP from CTD PMID:23694759
- ZEB2 (zinc finger E-box binding homeobox 2): ISO PMID:31784544; ISO PMID:34852714

Further genes annotated to more specific terms (1):
- PNPO (pyridoxamine 5'-phosphate oxidase)
